Pathway: 5-Hydroxytryptamine biosynthesis
Species: Homo sapiens
Database: PANTHER Pathway, Enrichment Map gene sets
Identifier: P04371

Genes (3):
TPH2 TPH1 DDC
